# heparinbinding

Organism: Homo sapiens
Source: Harmonizome dataset GeneRIF Biological Term Annotations
Set type: biological term
Association: gene-biological term associations from literature-supported statements describing functions of genes
Measurement: association by literature curation

Interacting selectively and non-covalently with heparin, any member of a group of glycosaminoglycans found mainly as an intracellular component of mast cells and which consist predominantly of alternating alpha-(1->4)-linked D-galactose and N-acetyl-D-glucosamine-6-sulfate residues. (Gene Ontology, GO_0008201)

Genes (51):
- ADAM12 (ADAM metallopeptidase domain 12)
- AZU1 (azurocidin 1)
- BMP7 (bone morphogenetic protein 7)
- CD9 (CD9 molecule)
- CFH (complement factor H)
- CHAD (chondroadherin)
- CLDN3 (claudin 3)
- ETS1 (ETS proto-oncogene 1, transcription factor)
- EVA1C (eva-1 homolog C)
- F10 (coagulation factor X)
- F2 (coagulation factor II, thrombin)
- F2RL1 (F2R like trypsin receptor 1)
- F9 (coagulation factor IX)
- FGF2 (fibroblast growth factor 2)
- FMOD (fibromodulin)
- FN1 (fibronectin 1)
- FURIN (furin, paired basic amino acid cleaving enzyme)
- HBEGF (heparin binding EGF like growth factor)
- HGF (hepatocyte growth factor)
- HPSE (heparanase)
- HPSE2 (heparanase 2 (inactive))
- HRG (histidine rich glycoprotein)
- HSPG2 (heparan sulfate proteoglycan 2)
- IGFBP2 (insulin like growth factor binding protein 2)
- LGALS1 (galectin 1)
- LIPC (lipase C, hepatic type)
- MAPK1 (mitogen-activated protein kinase 1)
- MAPK3 (mitogen-activated protein kinase 3)
- MDK (midkine)
- MET (MET proto-oncogene, receptor tyrosine kinase)
- MMP7 (matrix metallopeptidase 7)
- NEWENTRY
- NOTCH1 (notch receptor 1)
- NRDC (nardilysin convertase)
- OMD (osteomodulin)
- PIK3CA (phosphatidylinositol-4,5-bisphosphate 3-kinase catalytic subunit alpha)
- PTN (pleiotrophin)
- SCGB1A1 (secretoglobin family 1A member 1)
- SDC4 (syndecan 4)
- SERPINA10 (serpin family A member 10)
- SERPINA4 (serpin family A member 4)
- SERPINC1 (serpin family C member 1)
- SERPINF1 (serpin family F member 1)
- SOD3 (superoxide dismutase 3)
- SPON1 (spondin 1)
- SULF1 (sulfatase 1)
- THBS1 (thrombospondin 1)
- VEGFA (vascular endothelial growth factor A)
- VTN (vitronectin)
- VWF (von Willebrand factor)
- XYLT2 (xylosyltransferase 2)
